Gene set: metanephric ascending thin limb development
Species: Homo sapiens
Database: Harmonizome dataset GO Biological Process Annotations 2015
Description: The process whose specific outcome is the progression of a metanephric ascending thin limb over time, from its formation to the mature structure. The metanephric ascending thin limb is a segment of a nephron tubule in the metanephros lying in the inner medulla that is permeable to ions but not to water and has a simple epithelium; active transepithelial solute transport is absent. (Gene Ontology, GO_0072218)
Link: http://amigo.geneontology.org/amigo/term/GO:0072218
Set type: biological process

Genes (4):
PKD1, PKD2, POU3F3, UMOD
